mesenchymal stem cell differentiation
Gallus gallus, Gene Ontology annotations

The process in which a relatively unspecialized cell acquires specialized features of a mesenchymal stem cell. A mesenchymal stem cell is a cell that retains the ability to divide and proliferate throughout life to provide progenitor cells that can differentiate into specialized mesenchymal cells.

Identifier: GO:0072497
Parent terms: is a stem cell differentiation
Aspect: biological process
Evidence codes: IEA electronic annotation

Genes annotated directly (1):
- CTNNB1 (catenin beta 1): involved in, IEA
